STK36 (serine/threonine kinase 36)
Homo sapiens, KEA3, HIPPIE library

Content: binding partners from HIPPIE

Interacting proteins (15):
- ARMC6 (armadillo repeat containing 6)
- CDC37 (cell division cycle 37, HSP90 cochaperone)
- CDK5RAP2 (CDK5 regulatory subunit associated protein 2)
- CDK9 (cyclin dependent kinase 9)
- CLNK (cytokine dependent hematopoietic cell linker)
- FRMPD4 (FERM and PDZ domain containing 4)
- GLI1 (GLI family zinc finger 1)
- GLI2 (GLI family zinc finger 2)
- GLI3 (GLI family zinc finger 3)
- HSP90AA1 (heat shock protein 90 alpha family class A member 1)
- MAST2 (microtubule associated serine/threonine kinase 2)
- MID1 (midline 1)
- SMO (smoothened, frizzled class receptor)
- STK36 (serine/threonine kinase 36)
- SUFU (SUFU negative regulator of hedgehog signaling)
